Tcf20 (transcription factor 20)
Mus musculus, TFLink, small- and large-scale evidence

Targets (1):
- Mmp3 (matrix metallopeptidase 3)
